# branched-chain 2-oxo acid dehydrogenase activity

Organism: Macaca mulatta
Source: Gene Ontology annotations
Aspect: molecular function
Evidence codes: IEA electronic annotation

Catalysis of the reaction: N(6)-[(R)-lipoyl]-L-lysyl-[dihydrolipoyllysine-residue (2-methylpropanoyl)transferase] + 3-methyl-2-oxobutanoate + H+ = N(6)-[(R)-S(8)-2-methylpropanoyldihydrolipoyl]-L-lysyl-[dihydrolipoyllysine-residue (2-methylpropanoyl)transferase] + CO2. Also acts on 4-methyl-2-oxopentanoate and (S)-3-methyl-2-oxopentanoate, so that it acts on the 2-oxo acids that derive from the action of transaminases on valine, leucine and isoleucine.

Genes annotated directly (4):
- BCKDHA (branched chain keto acid dehydrogenase E1 subunit alpha): enables, IEA
- BCKDHB (branched chain keto acid dehydrogenase E1 subunit beta): enables, IEA | contributes to, IEA
- LOC704978: enables, IEA
- TMEM91 (transmembrane protein 91): enables, IEA

Identifier: GO:0003863
Parent terms: is a oxidoreductase activity, acting on the aldehyde or oxo group of donors, disulfide as acceptor
